Organism: Saccharomyces cerevisiae
Source: YeastEnrichr library GO Molecular Function 2018
Set type: genes annotated to a Gene Ontology molecular function

Genes (11):
- CYC8 (transcription regulator CYC8)
- SKO1 (Sko1p)
- TUP1 (chromatin-silencing transcriptional regulator TUP1)
- RGT1 (Rgt1p)
- GCN4 (amino acid starvation-responsive transcription factor GCN4)
- YHP1 (Yhp1p)
- YOX1 (Yox1p)
- NRG1 (transcriptional regulator NRG1)
- SIN3 (transcriptional regulator SIN3)
- WHI5 (transcriptional repressor WHI5)
- NRG2 (Nrg2p)

Gene list: transcriptional repressor activity, RNA polymerase II transcription factor binding (GO:0001191)
